GSM1 (Saccharomyces cerevisiae): relations recorded in curated interaction databases

GSM1 interacts with FBP1 (IntAct/BioGRID) [PMID 18719252].